# JARID2

Organism: Homo sapiens
Source: Enrichr library Transcription Factor PPIs
Set type: proteins that physically interact with the named protein or belong to its complex

Genes (26):
AEBP2, BC018507, BCLAF1, CUL4B, DDB1, EED, EHMT1, EHMT2, ELAVL1, ELL, EWSR1, EZH1, EZH2, GATA4, MORC3, MTF2, NKX2-5, RB1, RBBP4, SETDB1, SETX, STK38, STK38L, SUZ12, THRAP3,
TRIM35
